Relations of Homo sapiens NDUFA6 in curated interaction databases, through Pathway Commons

NDUFA6 interacts with AARS2 (BioGRID) [PMID 34079125]; ACAD9 (BioGRID) [PMID 32877691]; ATAD3A (IntAct) [PMID 22453275]; ATP5F1B (BioGRID) [PMID 31536960]; ATP5MF (IntAct/BioGRID/HPRD) [PMID 16169070]; AUH (BioGRID) [PMID 32877691]; AURKAIP1 (IntAct/BioGRID) [PMID 29568061]; BAG6 (IntAct/BioGRID/HPRD) [PMID 16169070]; BSG (BioGRID) [PMID 34709727]; C15orf48 (BioGRID) [PMID 27499296]; C1QBP (BioGRID) [PMID 32877691]; C8orf82 (BioGRID) [PMID 32877691]; CCDC90B (BioGRID) [PMID 32877691]; CFTR (IntAct) [PMID 36012204]; CHCHD1 (BioGRID) [PMID 32877691]; CLPP (BioGRID) [PMID 31056398, 32628020]; COX14 (IntAct/BioGRID) [PMID 29568061]; COX15 (BioGRID) [PMID 32877691]; COX4I1 (BioGRID) [PMID 34079125]; COX6B1 (BioGRID) [PMID 27499296]; COX8A (BioGRID) [PMID 34079125]; CRYZ (BioGRID) [PMID 32877691]; CS (BioGRID) [PMID 32877691, 34079125]; DDX28 (BioGRID) [PMID 32877691]; DHX30 (BioGRID) [PMID 32877691].
NDUFA6 interacts with DNAJA3 (BioGRID) [PMID 33957083]; DNAJC30 (BioGRID) [PMID 33961781]; E2F1 (BIND) [PMID 12808131]; EXD2 (BioGRID) [PMID 32877691]; EXTL3 (BioGRID) [PMID 33961781]; FAHD1 (BioGRID) [PMID 33961781]; FASTKD2 (BioGRID) [PMID 32877691]; FASTKD3 (BioGRID) [PMID 32877691]; FASTKD5 (BioGRID) [PMID 32877691]; FHIP2B (IntAct) [PMID 34882091]; GATD3 (BioGRID) [PMID 32877691]; GFM1 (BioGRID) [PMID 32877691]; GFM2 (BioGRID) [PMID 32877691]; GOLT1B (IntAct/BioGRID) [PMID 26496610]; GRSF1 (BioGRID) [PMID 29395067, 32877691]; HINT2 (BioGRID) [PMID 32877691]; HLA-DRB1 (BioGRID) [PMID 33961781]; HNF4A (BIND) [PMID 14988562]; HSCB (IntAct/BioGRID) [PMID 28380382, 33957083]; HSPB2 (IntAct/BioGRID) [PMID 26465331]; HSPD1 (IntAct/BioGRID) [PMID 29568061]; IMMP2L (IntAct/BioGRID) [PMID 31617661]; INS (BioGRID) [PMID 32457219]; ITGAD (BioGRID) [PMID 33961781]; JUN (IntAct) [PMID 25609649].
NDUFA6 interacts with LMBR1L (BioGRID) [PMID 31073040]; LONP1 (BioGRID) [PMID 32877691]; LRPPRC (BioGRID) [PMID 32877691]; LRRK2 (IntAct) [PMID 31046837]; MAPK6 (BioGRID) [PMID 26972000]; MAX (BIND) [PMID 12808131]; MCU (BioGRID) [PMID 32877691]; MCUB (BioGRID) [PMID 32877691]; MCUR1 (BioGRID) [PMID 32877691]; MDH2 (BioGRID) [PMID 32877691]; METTL15 (BioGRID) [PMID 32877691]; METTL17 (BioGRID) [PMID 32877691]; MGST3 (IntAct) [PMID 29568061]; MRM1 (BioGRID) [PMID 29568061]; MRPL11 (BioGRID) [PMID 32877691]; MRPL58 (BioGRID) [PMID 32877691]; MRPS12 (BioGRID) [PMID 32877691]; MRPS26 (BioGRID) [PMID 32877691]; MRRF (BioGRID) [PMID 32877691]; MT-ND1 (IntAct) [PMID 12611891, 19688755]; MT-ND2 (IntAct) [PMID 12611891]; MT-ND3 (IntAct) [PMID 12611891]; MT-ND4 (IntAct) [PMID 12611891, 19688755]; MT-ND5 (IntAct) [PMID 12611891]; MTCH2 (BioGRID) [PMID 26344197].
NDUFA6 interacts with MTERF3 (BioGRID) [PMID 32877691]; MTFMT (BioGRID) [PMID 32877691]; MTG2 (BioGRID) [PMID 32877691]; MTIF2 (BioGRID) [PMID 32877691]; MTIF3 (BioGRID) [PMID 32877691]; MTNAP1 (BioGRID) [PMID 32877691]; MTRES1 (BioGRID) [PMID 32877691]; MTRF1 (BioGRID) [PMID 32877691]; MTRF1L (BioGRID) [PMID 32877691]; MTRFR (BioGRID) [PMID 32877691]; MYC (BIND) [PMID 12808131]; MYCN (BioGRID) [PMID 35013218]; NDUFA1 (IntAct/BioGRID) [PMID 12611891, 33961781]; NDUFA10 (IntAct) [PMID 12611891, 19688755]; NDUFA11 (IntAct/BioGRID) [PMID 12611891, 19688755, 24344204]; NDUFA12 (IntAct/BioGRID) [PMID 12611891, 19688755, 24344204, 26344197]; NDUFA13 (IntAct/BioGRID) [PMID 12611891, 19688755, 33961781]; NDUFA2 (IntAct) [PMID 12611891, 19688755]; NDUFA3 (IntAct) [PMID 12611891]; NDUFA4 (IntAct/BioGRID) [PMID 12611891, 19688755, 27499296]; NDUFA5 (IntAct) [PMID 12611891, 19688755]; NDUFA7 (IntAct/BioGRID) [PMID 12611891, 19688755, 33961781]; NDUFA8 (IntAct) [PMID 12611891, 19688755]; NDUFA9 (IntAct/BioGRID) [PMID 12611891, 19688755, 24344204, 26344197, 33961781]; NDUFAB1 (IntAct) [PMID 12611891].
NDUFA6 interacts with NDUFAF1 (IntAct) [PMID 17557076]; NDUFB1 (IntAct) [PMID 12611891]; NDUFB10 (IntAct) [PMID 12611891, 19688755]; NDUFB11 (IntAct/BioGRID) [PMID 12611891, 19688755, 28514442, 33961781]; NDUFB2 (IntAct) [PMID 12611891]; NDUFB3 (IntAct/BioGRID) [PMID 12611891, 19688755, 33961781]; NDUFB4 (IntAct) [PMID 12611891]; NDUFB5 (IntAct) [PMID 12611891, 19688755]; NDUFB6 (IntAct) [PMID 12611891]; NDUFB7 (IntAct) [PMID 12611891, 19688755]; NDUFB8 (IntAct) [PMID 12611891, 19688755]; NDUFB9 (IntAct/BioGRID) [PMID 12611891, 19688755, 26344197, 31536960]; NDUFC2 (IntAct/BioGRID) [PMID 12611891, 19688755, 33961781]; NDUFS1 (IntAct/BioGRID) [PMID 12611891, 19688755, 31536960]; NDUFS2 (IntAct) [PMID 12611891, 19688755]; NDUFS3 (IntAct/BioGRID) [PMID 12611891, 19688755, 27499296]; NDUFS4 (IntAct) [PMID 12611891, 19688755]; NDUFS5 (IntAct/BioGRID) [PMID 12611891, 19688755, 24344204, 33961781]; NDUFS6 (IntAct/BioGRID) [PMID 12611891, 19688755, 28514442, 33961781]; NDUFS7 (IntAct/BioGRID) [PMID 12611891, 19688755, 33961781]; NDUFS8 (IntAct/BioGRID) [PMID 12611891, 19688755, 31536960]; NDUFV1 (IntAct/BioGRID) [PMID 12611891, 19688755, 31536960]; NDUFV2 (IntAct/BioGRID) [PMID 12611891, 19688755, 26344197, 33961781]; NDUFV3 (IntAct/BioGRID) [PMID 12611891, 19688755, 33961781]; NGRN (BioGRID) [PMID 32877691].
NDUFA6 interacts with NRP1 (BioGRID) [PMID 34709727]; OGDH (BioGRID) [PMID 31536960]; OTC (BioGRID) [PMID 32877691]; OTULIN (BioGRID) [PMID 36398858]; PDHA1 (BioGRID) [PMID 34079125]; PDK1 (IntAct/BioGRID) [PMID 29568061]; PHB1 (BioGRID) [PMID 31536960]; PHLDA3 (IntAct) [PMID 17353931]; PJA2 (BioGRID) [PMID 35918402]; PMPCA (BioGRID) [PMID 32877691]; PMPCB (BioGRID) [PMID 32877691]; POLR1E (BioGRID) [PMID 35271311]; PRC1 (BioGRID) [PMID 31586073]; RHOA (BioGRID) [PMID 31871319]; RHOG (BioGRID) [PMID 31871319]; RMND1 (BioGRID) [PMID 32877691]; RPUSD3 (BioGRID) [PMID 32877691]; RPUSD4 (BioGRID) [PMID 32877691]; SCARA3 (BioGRID) [PMID 33961781]; SDHB (BioGRID) [PMID 26344197]; SLC25A51 (BioGRID) [PMID 32877691]; SLIRP (BioGRID) [PMID 32877691]; SSBP1 (BioGRID) [PMID 32877691]; SURF1 (BioGRID) [PMID 32877691]; TACO1 (BioGRID) [PMID 32877691].
NDUFA6 interacts with TAF1 (BIND) [PMID 12808131]; TBPL1 (IntAct/BioGRID/HPRD) [PMID 16169070]; TBRG4 (BioGRID) [PMID 32877691]; TEFM (BioGRID) [PMID 32877691]; TFAM (BioGRID) [PMID 32877691]; THEM5 (BioGRID) [PMID 33961781]; TIMM29 (BioGRID) [PMID 32877691]; TMEM192 (BioGRID) [PMID 33545068]; TMEM70 (BioGRID) [PMID 32877691]; TOM1L2 (IntAct/BioGRID) [PMID 28514442, 33961781]; TRAP1 (BioGRID) [PMID 34079125]; TRIM67 (BioGRID) [PMID 36215168]; TRMT61B (IntAct/BioGRID) [PMID 29568061]; TRUB2 (BioGRID) [PMID 32877691]; TSFM (BioGRID) [PMID 32877691]; TUFM (BioGRID) [PMID 32877691]; UQCRC1 (BioGRID) [PMID 31536960]; VAPA (IntAct/BioGRID) [PMID 26496610]; VCP (BioGRID) [PMID 31536960]; VWA8 (BioGRID) [PMID 32877691]; ZRANB1 (BioGRID) [PMID 35944360].
NDUFA6 is affected by FAD (IntAct) [PMID 14681455, 16756485, 16828051, 24344204, 30030361]; FMN(3-) (IntAct) [PMID 14681455, 16756485, 16828051, 24344204, 30030361]; Fe2S2 iron-sulfur cluster (IntAct) [PMID 14681455, 16756485, 16828051, 24344204, 30030361]; Fe4S4 iron-sulfur cluster (IntAct) [PMID 14681455, 16756485, 16828051, 24344204, 30030361]; iron-sulfur cluster (IntAct) [PMID 14681455, 16756485, 16828051, 24344204, 30030361].
NDUFA6 is in a complex with MT-ND1 (IntAct/CORUM) [PMID 12611891, 12941961, 14681455, 15317750, 16756485, 16828051 and 3 more]; MT-ND2 (IntAct/CORUM) [PMID 12611891, 14681455, 15317750, 16756485, 16828051, 24344204 and 1 more]; MT-ND3 (IntAct/CORUM) [PMID 12611891, 14681455, 15317750, 16756485, 16828051, 24344204 and 1 more]; MT-ND4 (IntAct) [PMID 14681455, 16756485, 16828051, 24344204, 30030361]; MT-ND4L (IntAct/CORUM) [PMID 12611891, 14681455, 15317750, 16756485, 16828051, 24344204 and 1 more]; MT-ND5 (IntAct/CORUM) [PMID 12611891, 14681455, 16756485, 16828051, 24344204, 30030361]; MT-ND6 (IntAct/CORUM) [PMID 12611891, 14681455, 15317750, 16756485, 16828051, 24344204 and 1 more]; NDUFA1 (IntAct/CORUM) [PMID 12611891, 14681455, 15317750, 16756485, 16828051, 24344204 and 1 more]; NDUFA10 (IntAct/CORUM) [PMID 12611891, 14681455, 15317750, 16756485, 16828051, 24344204 and 1 more]; NDUFA11 (IntAct/CORUM) [PMID 12611891, 14681455, 16756485, 16828051, 24344204, 30030361]; NDUFA12 (IntAct/CORUM) [PMID 12611891, 14681455, 16756485, 16828051, 24344204, 30030361]; NDUFA13 (IntAct/CORUM) [PMID 12611891, 14681455, 16756485, 16828051, 24344204, 30030361]; NDUFA2 (IntAct/CORUM) [PMID 12611891, 12941961, 14681455, 16756485, 16828051, 24344204 and 1 more]; NDUFA3 (IntAct/CORUM) [PMID 12611891, 14681455, 15317750, 16756485, 16828051, 24344204 and 1 more]; NDUFA4 (CORUM) [PMID 12611891]; NDUFA5 (IntAct/CORUM) [PMID 12611891, 14681455, 16756485, 16828051, 24344204, 30030361]; NDUFA7 (IntAct/CORUM) [PMID 12611891, 14681455, 16756485, 16828051, 24344204, 30030361]; NDUFA8 (IntAct/CORUM) [PMID 12611891, 14681455, 15317750, 16756485, 16828051, 24344204 and 1 more]; NDUFA9 (IntAct/CORUM) [PMID 12611891, 12941961, 14681455, 15317750, 16756485, 16828051 and 3 more]; NDUFAB1 (IntAct/CORUM) [PMID 12611891, 14681455, 16756485, 16828051, 24344204, 30030361]; NDUFAF1 (CORUM) [PMID 17557076]; NDUFB1 (IntAct/CORUM) [PMID 12611891, 14681455, 16756485, 16828051, 24344204, 30030361]; NDUFB10 (IntAct/CORUM) [PMID 12611891, 14681455, 16756485, 16828051, 24344204, 30030361]; NDUFB11 (IntAct/CORUM) [PMID 12611891, 14681455, 16756485, 16828051, 24344204, 30030361]; NDUFB2 (IntAct/CORUM) [PMID 12611891, 14681455, 16756485, 16828051, 24344204, 30030361].
NDUFA6 is in a complex with NDUFB3 (IntAct/CORUM) [PMID 12611891, 14681455, 16756485, 16828051, 24344204, 30030361]; NDUFB4 (IntAct/CORUM) [PMID 12611891, 14681455, 16756485, 16828051, 24344204, 30030361]; NDUFB5 (IntAct/CORUM) [PMID 12611891, 14681455, 16756485, 16828051, 24344204, 30030361]; NDUFB6 (IntAct/CORUM) [PMID 12611891, 12941961, 14681455, 16756485, 16828051, 17557076 and 2 more]; NDUFB7 (IntAct/CORUM) [PMID 12611891, 14681455, 16756485, 16828051, 24344204, 30030361]; NDUFB8 (IntAct/CORUM) [PMID 12611891, 14681455, 16756485, 16828051, 24344204, 30030361]; NDUFB9 (IntAct/CORUM) [PMID 12611891, 14681455, 16756485, 16828051, 24344204, 30030361]; NDUFC1 (IntAct/CORUM) [PMID 12611891, 14681455, 15317750, 16756485, 16828051, 24344204 and 1 more]; NDUFC2 (IntAct/CORUM) [PMID 12611891, 14681455, 16756485, 16828051, 24344204, 30030361]; NDUFS1 (IntAct/CORUM) [PMID 12611891, 14681455, 16756485, 16828051, 24344204, 30030361]; NDUFS2 (IntAct/CORUM) [PMID 12611891, 12941961, 14681455, 16756485, 16828051, 24344204 and 1 more]; NDUFS3 (IntAct/CORUM) [PMID 12611891, 12941961, 14681455, 16756485, 16828051, 17557076 and 2 more]; NDUFS4 (IntAct/CORUM) [PMID 12611891, 12941961, 14681455, 16756485, 16828051, 24344204 and 1 more]; NDUFS5 (IntAct/CORUM) [PMID 12611891, 12941961, 14681455, 15317750, 16756485, 16828051 and 2 more]; NDUFS6 (IntAct/CORUM) [PMID 12611891, 14681455, 16756485, 16828051, 24344204, 30030361]; NDUFS7 (IntAct/CORUM) [PMID 12611891, 12941961, 14681455, 16756485, 16828051, 17557076 and 2 more]; NDUFS8 (IntAct/CORUM) [PMID 12611891, 14681455, 16756485, 16828051, 24344204, 30030361]; NDUFV1 (IntAct/CORUM) [PMID 12611891, 14681455, 16756485, 16828051, 24344204, 30030361]; NDUFV2 (IntAct/CORUM) [PMID 12611891, 12941961, 14681455, 16756485, 16828051, 24344204 and 1 more]; NDUFV3 (IntAct/CORUM) [PMID 12611891, 14681455, 16756485, 16828051, 24344204, 30030361].